DICYCLOMINE
Homo sapiens, Probes & Drugs

Targets (33):
- CHRM2 (cholinergic receptor muscarinic 2): antagonist; biochemical pActivity 6.6; cellular pActivity 7.34
- HTR2C (5-hydroxytryptamine receptor 2C): cellular pActivity 6.47
- PMP22 (peripheral myelin protein 22): biochemical pActivity 4.22
- CYP1A2 (cytochrome P450 family 1 subfamily A member 2): biochemical pActivity 5.15
- ABCB11 (ATP binding cassette subfamily B member 11): biochemical pActivity 4.36
- TSHR (thyroid stimulating hormone receptor): biochemical pActivity 4.6
- CHRM4 (cholinergic receptor muscarinic 4): antagonist; biochemical pActivity 8.3; cellular pActivity 8.96
- SIGMAR1 (sigma receptor chaperone 1): cellular pActivity 8.5
- GHSR (growth hormone secretagogue receptor): biochemical pActivity 4.89
- SCN1A (sodium voltage-gated channel alpha subunit 1): biochemical pActivity 4.55
- LMNA (lamin A/C): biochemical pActivity 7.15
- MAPK1 (mitogen-activated protein kinase 1): biochemical pActivity 4.9
- HRH2 (histamine receptor H2): cellular pActivity 5.8
- CYP2D6 (cytochrome P450 family 2 subfamily D member 6 (gene/pseudogene)): biochemical pActivity 5.2
- TDP1 (tyrosyl-DNA phosphodiesterase 1): biochemical pActivity 7.7
- CHRM1 (cholinergic receptor muscarinic 1): antagonist; biochemical pActivity 9.08; cellular pActivity 8.25
- DRD3 (dopamine receptor D3): biochemical pActivity 5.05; cellular pActivity 6.15
- CYP3A4 (cytochrome P450 family 3 subfamily A member 4): biochemical pActivity 5.45
- CHRM5 (cholinergic receptor muscarinic 5): cellular pActivity 8.7
- NPSR1 (neuropeptide S receptor 1): biochemical pActivity 4.6
- HTR2B (5-hydroxytryptamine receptor 2B): cellular pActivity 5.89
- DRD1 (dopamine receptor D1): cellular pActivity 5.96
- HSD17B10 (hydroxysteroid 17-beta dehydrogenase 10): biochemical pActivity 4.6
- HTR2A (5-hydroxytryptamine receptor 2A): cellular pActivity 6.62
- HRH1 (histamine receptor H1): biochemical pActivity 4.8
- SCN3A (sodium voltage-gated channel alpha subunit 3): biochemical pActivity 4.55
- KMT2A (lysine methyltransferase 2A): biochemical pActivity 4.85
- THPO (thrombopoietin): biochemical pActivity 5.0
- KCNH2 (potassium voltage-gated channel subfamily H member 2): biochemical pActivity 5.47; cellular pActivity 4.73
- CHRM3 (cholinergic receptor muscarinic 3): antagonist; biochemical pActivity 9.03; cellular pActivity 8.7; drug target
- HTR6 (5-hydroxytryptamine receptor 6): cellular pActivity 5.68
- MEN1 (menin 1): biochemical pActivity 4.85
- SCN2A (sodium voltage-gated channel alpha subunit 2): biochemical pActivity 4.55
